Organism: Homo sapiens
Source: Gene Ontology annotations (part 1 of 12)
Aspect: cellular component
Further genes annotated only to more specific terms: 1052
Evidence codes: EXP inferred from experiment; HDA high-throughput direct assay; IBA biological aspect of ancestor; IC inferred by curator; IDA direct assay; IEA electronic annotation; IGI genetic interaction; IMP mutant phenotype; IPI physical interaction; ISO sequence orthology; ISS sequence or structural similarity; NAS non-traceable author statement; TAS traceable author statement

Genes annotated directly (3928):
- CBS: located in, IDA PMID:17087506; IEA
- KIF18A: is active in, IBA | located in, IDA PMID:17006958; IDA PMID:17346968; IDA PMID:18680169; IEA
- CAMK2A: located in, HDA (part of sperm) PMID:21630459
- SOX6: is active in, IBA | located in, IDA; NAS PMID:1614875; IMP PMID:32442410; IEA
- TIPE2: located in, EXP PMID:21459448; EXP PMID:27043859; IEA
- RNF20: is active in, IBA | located in, IDA PMID:16307923; EXP PMID:19037095; IEA
- ALX4: is active in, IBA | located in, NAS PMID:11137991; IDA PMID:19692347; IEA
- MEMO1: located in, HDA PMID:16780588
- RPRD1A: located in, IDA PMID:22231121; IEA
- PREB: located in, IDA PMID:10194769; ISS; IEA
- DLC1: located in, IDA PMID:17888903
- ZNF668: is active in, IBA | located in, EXP PMID:34313816; IEA
- CABYR: located in, HDA (part of sperm) PMID:21630459; IEA
- TSLIG3B: located in, NAS PMID:21311021; IDA PMID:24608264; IEA
- MMP14: located in, IMP PMID:24784232
- SETD3: is active in, IBA | located in, EXP PMID:28442573; IEA
- CASP14: located in, EXP PMID:11175259; IEA | part of, IDA PMID:23377137
- CRK: located in, TAS PMID:10748058
- PSME4: is active in, IBA | located in, HDA (part of sperm) PMID:21630459; NAS PMID:32134919; ISS; IEA
- DPH1: located in, EXP PMID:10519411; IEA
- MX2: is active in, IBA | located in, TAS PMID:8798556; IEA
- NIPSNAP3A: located in, HDA (part of sperm) PMID:21630459
- CWC15: located in, IDA PMID:20176811; IDA PMID:28076346; EXP PMID:28502770; IEA
- ZNF777: is active in, IBA | located in, IDA PMID:25560148; IEA
- DLD: located in, IDA PMID:29211711; IEA
- HSPB7: is active in, IBA | located in, IDA PMID:19464326; IEA
- ZNF396: is active in, IBA | located in, IDA PMID:12801647; IEA
- SRSF2: located in, IDA PMID:15652350; IDA PMID:15988025; IDA PMID:17494991; IDA PMID:19734146; 2 more
- MKI67: is active in, IBA | located in, EXP PMID:10878551; EXP PMID:22002106; IDA PMID:22378020; IEA
- PCNP (PEST proteolytic signal containing nuclear protein): is active in, IBA | located in, IDA PMID:12176013; IEA
- PCGF3: located in, IDA PMID:21282530; IEA
- RTF1: located in, IDA PMID:20178742
- MCRS1: located in, EXP PMID:15044100; EXP PMID:16547491; IDA PMID:16571602; EXP PMID:18922472; 4 more
- TLE1: is active in, IBA | located in, IDA PMID:10748198; TAS PMID:1303260; IMP PMID:22952044; IEA
- TIPIN (TIMELESS interacting protein): located in, IDA; IDA PMID:17102137; EXP PMID:17116885; EXP PMID:17141802; 2 more
- TSC22D1: is active in, IBA | located in, EXP PMID:34681573; IDA PMID:34681573; ISS; IEA
- POLR1D: located in, NAS PMID:23150253; EXP PMID:33335104; NAS PMID:33558764; IEA
- MMP12: located in, IMP PMID:24784232; IEA
- AGO1: is active in, IBA | located in, IC PMID:25336585; IEA
- USP45 (ubiquitin specific peptidase 45): located in, IDA PMID:25538220; IEA
- RALY: is active in, IBA | located in, IDA PMID:22720776; TAS PMID:9376072; IEA
- SIRT7: is active in, IDA PMID:36646384; IBA | located in, IDA PMID:31075303
- KDM4D: is active in, IC PMID:27679476; IBA | located in, EXP PMID:35145029; IEA
- NCAPG2: is active in, IBA; IEA | located in, IEA
- TDG: is active in, IBA | located in, IDA PMID:11889051; IDA PMID:8662714; IEA
- POLR2E: located in, NAS PMID:23150253; IDA PMID:30190595; EXP PMID:33335104; NAS PMID:33558764; 2 more
- KMT2A: located in, IDA PMID:11313484; NAS PMID:1423624; IDA PMID:15640349; IDA PMID:22046413; 3 more
- APPL1: located in, IDA PMID:15016378; IDA PMID:18034774; IDA PMID:19433865; IDA PMID:26583432; 1 more
- SATB1: is active in, IBA | located in, IDA PMID:18408014
- SPRTN: is active in, IBA | located in, IDA PMID:22681887; IDA PMID:22894931; IDA PMID:23042605; IDA PMID:23042607; 2 more
- SOX7: is active in, IBA | located in, IDA PMID:18682240; IDA PMID:19108950; IEA
- KIF23: is active in, IBA | located in, IDA PMID:11782313; IDA PMID:15197175; IEA
- PCGF6: located in, IDA PMID:21282530; IEA
- RIF1: is active in, IBA | located in, EXP PMID:15583028; IEA
- WARS1: located in, HDA (part of sperm) PMID:21630459; IDA PMID:22504299
- HES1: is active in, IBA | located in, EXP PMID:28750047; ISS; IEA
- CASP2: located in, TAS PMID:18309324; IEA
- PAX2: is active in, IBA | located in, IDA PMID:19048125; IEA
- SMILR: located in, IDA (existence overlaps inflammatory response; existence overlaps cell population proliferation) PMID:27052414
- PPID (peptidylprolyl isomerase D): located in, IDA PMID:11525244
- UGP2: located in, HDA (part of sperm) PMID:21630459
- CDADC1: located in, IMP PMID:26945630; IEA
- CRNKL1: located in, EXP PMID:11991638; EXP PMID:12801913; IDA PMID:28076346; EXP PMID:28502770; 1 more
- BMI1 (BMI1 proto-oncogene, polycomb ring finger): located in, IDA PMID:10445843; EXP PMID:16882984; IDA PMID:21282530; EXP PMID:9199346; 2 more
- DHX38: located in, EXP PMID:29301961; NAS PMID:9524131; IEA
- NUDT21: located in, EXP PMID:15169763; IDA PMID:19864460; IDA PMID:20695905; EXP PMID:9659921; 1 more
- HSPA1B: is active in, IBA | located in, IDA PMID:10205060; IDA PMID:17167422
- KDM5D: is active in, IBA | located in, EXP PMID:27185910; EXP PMID:27477906; IEA
- FHOD1 (formin homology 2 domain containing 1): located in, IDA PMID:15095401
- H4C1: is active in, IBA | located in, IDA PMID:14585971; HDA (part of sperm) PMID:21630459; ISS; IEA
- ADAP1: located in, IDA PMID:10333475; IDA PMID:10448098; IEA
- SUZ12: located in, EXP PMID:15231737; HDA (part of sperm) PMID:21630459; NAS PMID:29348366; EXP PMID:29499137; 4 more
- NSD2: is active in, IBA | located in, EXP PMID:15677557; EXP PMID:16197452; IEA
- MCM9: is active in, IBA | located in, IDA PMID:23401855; IDA PMID:26300262; IEA
- MXD3: is active in, IBA | located in, NAS PMID:24384812; IEA
- S100B: is active in, IBA | located in, IDA PMID:10913138; EXP PMID:9925766; IEA
- RANBP9: located in, EXP PMID:11470507; IDA PMID:12220523; EXP PMID:14511641; IDA PMID:15381419; 4 more
- AICDA (activation induced cytidine deaminase): is active in, IBA | located in, IDA PMID:14769937; EXP PMID:21385873; EXP PMID:32484799; IEA
- EPOP (elongin BC and polycomb repressive complex 2 associated protein): located in, NAS PMID:35800061; ISS; IEA
- ANXA2: is active in, IBA | located in, HDA (part of sperm) PMID:21630459
- SACK1G: is active in, IBA | located in, IDA PMID:24554596; IEA
- STOX1: is active in, IBA | located in, IDA (existence overlaps interphase) PMID:22253775; IEA
- LARP1B: located in, HDA (part of sperm) PMID:21630459
- CENPV: is active in, IBA | located in, IDA PMID:12196509; IDA PMID:19930468; IEA
- RUSC1: located in, EXP PMID:15024033; IEA
- MEF2B: is active in, IBA | located in, TAS PMID:1516833; IEA
- PHF20L1: located in, EXP PMID:24492612; IEA
- SMAD2: located in, IDA PMID:12411310; IDA PMID:16751101; EXP PMID:19289081; IDA PMID:21145499; 8 more
- PRKAA1: is active in, IBA | located in, EXP PMID:15866171; ISS; IEA
- LIN37: located in, NAS PMID:22391450; NAS PMID:23842645
- SMARCD1: is active in, IBA | located in, EXP PMID:8804307; IEA
- PGBD1: located in, IDA PMID:36205081; IEA
- PIAS2: located in, IDA PMID:11477070; EXP PMID:12393906; IDA PMID:14752048; HDA (part of sperm) PMID:21630459; 1 more
- UFD1: located in, HDA (part of sperm) PMID:21630459; ISS; IEA
- ERICH6: located in, IDA PMID:31429579; IEA
- HSPB3: located in, IDA PMID:19464326; IEA
- TFAP2A: is active in, IBA | located in, IMP PMID:12586840; IDA PMID:16236267; IDA PMID:19115315; IDA PMID:20607706; 2 more
- SCAF8: located in, EXP PMID:11101529; IDA PMID:31104839; EXP PMID:9528809; IEA
- MKRN3: located in, EXP PMID:34692086; IEA
- GDAP1: located in, HDA (part of sperm) PMID:21630459
- FAU (FAU ubiquitin like and ribosomal protein S30 fusion): is active in, IBA | located in, EXP PMID:34318747; IDA PMID:34318747; IEA
- PFKM: located in, IDA PMID:25796446
- BRPF3: is active in, IBA | located in, IDA PMID:25593309; EXP PMID:26677226; IEA
- GTF2A1: located in, IDA PMID:10022900; IEA
- BNIPL: located in, IDA PMID:11741952
- PPARA (peroxisome proliferator activated receptor alpha): is active in, IDA PMID:12955147; IBA | located in, TAS PMID:16271724; IDA (part of syncytiotrophoblast cell; part of mononuclear cytotrophoblast cell) PMID:24639097; IEA
- RPA4: located in, IDA PMID:19942684; IEA
- GINS2: located in, NAS PMID:17467990; IDA PMID:22474384; IEA
- KIF18B: is active in, IBA | located in, IDA PMID:20600703; IEA
- MIR29B1: located in, IDA (existence overlaps mitotic M phase) PMID:17204650
- PRM2: is active in, IBA | located in, HDA (part of sperm) PMID:21630459; ISS; IEA
- NOCT: located in, TAS PMID:10521507; ISS; IEA
- CDK1: is active in, IBA | located in, IDA PMID:16109376; ISS; IEA | part of, IDA PMID:15767402
- ELAVL1: located in, IDA PMID:14517288; EXP PMID:17632515; EXP PMID:18285462; IEA
- POLR1F: located in, NAS PMID:23150253
- DUSP10: located in, IDA PMID:10391943; IEA
- ACTR6: located in, EXP PMID:16487625; ISS; IEA
- PRKN: located in, EXP PMID:16955485; IDA PMID:23985028; IEA
- AFF3: located in, IDA PMID:8555498; IEA
- CRTC1: is active in, IBA | located in, IDA PMID:14506290; EXP PMID:15589160; IEA
- RNF111: is active in, IBA | located in, EXP PMID:16601693; EXP PMID:23751493; IEA
- NFIB: is active in, IBA | located in, IDA PMID:9099724; IEA
- C19orf33 (chromosome 19 open reading frame 33): located in, IDA PMID:11080599; IDA PMID:11606055; IEA
- COMMD1: located in, IDA PMID:15799966; IEA
- RIOX2: located in, EXP PMID:12091391; EXP PMID:15819408; IEA
- SETBP1: located in, IDA PMID:11231286; IEA
- PASD1: located in, IDA; IDA PMID:25936801; IEA
- PPHLN1: is active in, IDA PMID:39013473 | located in, EXP PMID:12853457; EXP PMID:15474462; EXP PMID:26022416; EXP PMID:39489739; 1 more
- PPP1CB: is active in, IBA | located in, HDA (part of sperm) PMID:21630459; IEA
- HNRNPA2B1: located in, EXP PMID:10772824; EXP PMID:17289661; IDA PMID:22720776; EXP PMID:24098712; 3 more
- NFAT5: is active in, IBA | located in, TAS PMID:10051678; EXP PMID:10377394; IDA PMID:12370307; IEA
- PBK: part of, IDA PMID:25575812
- NF2: located in, IDA PMID:10401006; IDA PMID:20178741; IEA
- PSMA4: is active in, IDA PMID:34711951; IBA | located in, EXP PMID:12181345; HDA (part of sperm) PMID:21630459; NAS PMID:32134919; NAS PMID:33019542; 2 more
- RTEL1: is active in, IBA | located in, IDA PMID:23585563; IEA; ISS
- ADK: is active in, IBA | located in, EXP PMID:19635462; IEA
- DNTTIP1: is active in, IBA | located in, IDA PMID:11473582; IDA PMID:16371131; IEA
- SF3B2: located in, IDA PMID:27720643; EXP PMID:28541300; IDA PMID:29360106; NAS PMID:30975767; 2 more
- NUMA1: located in, EXP PMID:1541630; IDA (existence overlaps mitotic interphase) PMID:1541636; IDA PMID:23921553; IDA PMID:27462074; 1 more
- ERBIN: located in, IDA PMID:11375975
- NR2F1: is active in, IBA | located in, IDA PMID:10644740; IEA
- CTDSP1: located in, TAS PMID:10967134; IDA PMID:12721286; IEA
- NOL12: located in, EXP PMID:29069457; IEA
- SORBS1: is active in, IBA | located in, IDA PMID:11371513; IEA
- BSN: located in, TAS PMID:9806829
- UBE2I: is active in, IBA | located in, IDA PMID:14752048; IDA PMID:16631117; EXP PMID:19744555; HDA (part of sperm) PMID:21630459; 4 more
- SP140: is active in, IBA | located in, IDA PMID:25593309; TAS PMID:8910577; IEA
- DRAP1: is active in, IBA | located in, NAS PMID:11461703; IEA
- MTDH: is active in, IBA | located in, IDA PMID:16452207
- MED13: located in, IDA PMID:10235267; IEA
- ZBTB16: is active in, IBA | located in, IDA PMID:11929873; IDA PMID:21547890; IDA PMID:24359566; IDA PMID:9294197; 1 more
- TOR1AIP1: located in, IDA PMID:24275647; EXP PMID:25461922; IDA PMID:25461922; IEA
- EID2B: located in, IMP PMID:15970276; IEA
- ZC3H10: located in, IDA PMID:28431233; IEA
- CENPW: located in, EXP PMID:17610844; NAS PMID:36085283; IEA
- CLP1 (cleavage factor polyribonucleotide kinase subunit 1): is active in, IBA | located in, IDA PMID:24766810; IEA
- RELB: is active in, IBA | located in, IEA | part of, IDA PMID:22065573
- OFD1: located in, EXP PMID:17761535; IEA
- COPS7A: located in, IDA PMID:24421388; IEA
- INTS9: is active in, IDA PMID:29471365; IDA PMID:39032489; IDA PMID:39032490 | located in, IDA PMID:23904267; NAS PMID:32647223; IEA
- LYN: located in, IDA PMID:18817770; ISS; IEA
- RB1: located in, IDA PMID:1531329; IDA PMID:17540172; EXP PMID:20940255; NAS PMID:2730637; 2 more
- PDCD4: is active in, IBA | located in, IMP PMID:16357133; ISS; ISS (part of mesothelial cell; part of epicardium of ventricle); IEA
- UFM1: is active in, IBA | located in, IDA PMID:15071506; IEA | part of, IDA PMID:28393202
- IFFO1: located in, EXP PMID:31548606; IEA
- RBM47 (RNA binding motif protein 47): is active in, IBA | located in, IDA PMID:24038582; IDA PMID:24916387; IEA
- NSMCE3: is active in, IBA | located in, EXP PMID:18086888; IEA
- FBXO25: is active in, IBA | located in, IDA PMID:16278047; ISS; IEA
- PAK2: is active in, IDA PMID:21555521 | located in, EXP PMID:12853446; IEA
- AUTS2: located in, EXP PMID:25519132; IEA
- PRICKLE4: located in, NAS PMID:15702247
- PPP5C: is active in, IBA | located in, EXP PMID:15383005; TAS PMID:7925273; IEA
- VEGFA: located in, EXP PMID:15896327; EXP PMID:35455969; IEA
- NMNAT1: is active in, IBA | located in, IDA PMID:11248244; IDA PMID:16118205; HDA (part of sperm) PMID:21630459; IEA
- PAPOLA: is active in, IBA | located in, IDA PMID:8302877; TAS PMID:8302877; IEA
- TSSK2 (testis specific serine kinase 2): located in, HDA (part of sperm) PMID:21630459
- PPP1CC: is active in, IBA | located in, IDA PMID:11739654; HDA (part of sperm) PMID:21630459; IEA
- SETD1B: located in, IDA PMID:38003223; IEA
- SVEP1: located in, IDA PMID:27892606; IEA
- SPG11: located in, EXP PMID:17322883; IEA
- TERF1: located in, IDA PMID:11313893; IDA PMID:11854288; IDA PMID:1406665; EXP PMID:24692559; 3 more
- TSLIG3A: located in, NAS PMID:21311021
- DXO: is active in, IBA | located in, IDA PMID:29601584; IEA
- FOXF1: is active in, IBA | located in, TAS PMID:9722567; IC PMID:9769171; IEA
- DNLZ: is active in, IDA PMID:33857516
- FEM1B: is active in, IBA | located in, IDA PMID:19330022; IEA
- TBP: located in, IDA PMID:10619841; NAS PMID:11121026; EXP PMID:23332750; IDA PMID:27007846; 3 more
- HUWE1: is active in, IBA | located in, EXP PMID:19713937; ISS; IEA
- OGT: is active in, IEA | located in, EXP PMID:20018852; IDA PMID:21285374; IDA PMID:26678539; IDA PMID:27713473; 4 more
- AURKB: is active in, IBA | located in, IDA PMID:20959462; IEA
- ARL2: located in, IDA PMID:18234692; IEA
- UBE2V2: is active in, IBA | located in, IDA PMID:16129784
- SRF: is active in, IBA | located in, EXP PMID:19350017; IDA PMID:2108863; IEA
- ANAPC16: located in, EXP PMID:20360068; IEA
- KCNIP3: is active in, IBA | located in, EXP PMID:21070824; IEA
- RHOXF1: is active in, IBA | located in, IDA PMID:11980563; IEA
- JADE1: is active in, IBA | located in, IDA PMID:12169691; EXP PMID:15502158; EXP PMID:22654112; IDA (exists during mitotic telophase; exists during interphase) PMID:24739512; 2 more
- KDM6A (lysine demethylase 6A): located in, IDA PMID:17500065; IEA
- NFATC3: is active in, IBA | located in, IDA PMID:12370307; IDA PMID:18815128; IEA
- ELOA: located in, EXP PMID:35633597; IEA
- URI1: is active in, IBA | located in, IDA PMID:15367675; IDA PMID:17936702; IDA PMID:21730289; TAS PMID:9878255; 1 more
- H2AB2: is active in, IBA | located in, EXP PMID:20008104; HDA (part of sperm) PMID:21630459; IEA
- MED14: located in, IDA PMID:10235267; IDA PMID:24882805; IEA
- MCM6: is active in, IBA | located in, IDA PMID:16899510; IDA PMID:22474384; NAS PMID:9286856; IEA
- FBXO44 (F-box protein 44): is active in, IDA PMID:23086937 | located in, IEA
- MTA2: located in, IDA PMID:28977666; IDA PMID:33283408; IEA
- ZBTB22: is active in, IBA | located in, TAS PMID:9545376; IEA
- SSX1: is active in, IBA | located in, IEA | part of, IDA PMID:10072425
- UHRF1 (ubiquitin like with PHD and ring finger domains 1): located in, IDA PMID:10646863; EXP PMID:17673620; EXP PMID:17967883; EXP PMID:19056828; 3 more
- ATM: is active in, IBA | located in, IDA PMID:26323318; EXP PMID:9050866; EXP PMID:9150358; IEA
- CDK11B: is active in, IDA PMID:12082095; IDA PMID:12501247; IBA | located in, EXP PMID:12501247; EXP PMID:16710414; IDA PMID:8195233; EXP PMID:9580558; 1 more
- SF1: is active in, IBA | located in, NAS PMID:17024186; NAS PMID:7912130; IEA
- RMI1: located in, NAS PMID:23543748; IEA
- KANSL1: located in, IDA; EXP PMID:20018852; IDA PMID:26243146; IEA
- DEAF1: is active in, IBA | located in, IDA PMID:19668219; IEA
- TARDBP: located in, IDA; IDA PMID:11285240; IDA PMID:17481916; EXP PMID:18957508; 5 more
- POLB: is active in, IBA | located in, IDA PMID:19713937; IDA PMID:21362556; NAS PMID:33087283; IEA
- JUP: is active in, IBA | located in, IMP PMID:14661054; ISS; IEA
- XRCC5: located in, EXP PMID:15023334; EXP PMID:22442688; IDA PMID:32103174; TAS PMID:7957065; 1 more
- ZBTB14: located in, IDA PMID:15629158; IDA PMID:17714511; TAS PMID:9177479; IEA
- ACRBP (acrosin binding protein): located in, HDA (part of sperm) PMID:21630459
- LYRM4: located in, EXP PMID:19454487; IDA PMID:23593335; IEA
- NAP1L2: is active in, IBA | located in, TAS PMID:8789438; IEA
- MED8 (mediator complex subunit 8): located in, IDA PMID:24882805; IEA
- MCL1: located in, IDA PMID:20467439; IEA
- IFI16: located in, IDA PMID:19158679; IDA PMID:24413532; IDA PMID:24531343; IDA PMID:7536752; 1 more
- ZBED6: is active in, IBA | located in, IDA PMID:24043816; ISS; IEA
- CHAT (choline O-acetyltransferase): located in, TAS PMID:10861222
- ADARB1: located in, IDA PMID:32220291; IDA PMID:8995285; IEA
- ACACB: located in, IDA PMID:10677481
- GNL2: located in, TAS PMID:8822211
- NABP2: located in, IDA PMID:18449195; IDA PMID:19683501; IEA
- GPN1: located in, EXP PMID:20855544; IDA PMID:25241168; IEA
- HMGN1: is active in, IBA | located in, HDA PMID:16780588; IEA
- CENPM (centromere protein M): located in, NAS PMID:36085283; IEA
- MCC: located in, IDA PMID:18591935; IDA PMID:24824780; IEA | part of, IDA PMID:18591935
- LINC-PINT: located in, IDA PMID:30367041; IEA
- IRF2BP1: is active in, IBA | located in, IDA PMID:12799427; IEA
- CRBN: is active in, IBA | located in, IDA PMID:20223979; IEA
- APOBEC1 (apolipoprotein B mRNA editing enzyme catalytic subunit 1): is active in, IBA | located in, IDA PMID:12881431; IDA PMID:24916387; IEA
- HNRNPA0: is active in, IBA | located in, TAS PMID:7585247; IEA
- IDE: located in, IDA PMID:15285718; IDA PMID:9231799
- APEX2: is active in, IBA | located in, EXP PMID:11376153; EXP PMID:19443450; IEA
- ELL3: located in, IDA PMID:10882741; IEA
- RNF14: located in, IDA PMID:11322894; IEA
- PTPA: is active in, IBA | located in, IDA PMID:17333320; IEA
- SCRIB: located in, IDA PMID:37725512
- ODAM: is active in, IBA | located in, IDA (part of ameloblast) PMID:25911094; IEA
- SPATA22: located in, IDA PMID:36331299; IEA
- ELP5: is active in, IBA | located in, IDA PMID:22854966; IEA
- SDR16C5: located in, IDA PMID:16691198
- AHR: is active in, IDA PMID:28602820; IDA PMID:32866000; IDA PMID:34521881; IBA | located in, IDA PMID:10395741; IDA PMID:15681594; IDA PMID:17329248; IDA PMID:23275542; 3 more
- SUPT3H: located in, IDA PMID:11564863; IDA PMID:9726987; TAS PMID:9787080; IEA
- SMAD1: located in, EXP PMID:15647271; TAS PMID:19018011; EXP PMID:22781750; IDA (existence overlaps positive regulation of BMP signaling pathway) PMID:8653785; 5 more
- TRIM68: located in, IDA PMID:18451177; IEA
- PPP1R10 (protein phosphatase 1 regulatory subunit 10): located in, EXP PMID:9450550; TAS PMID:9461602; IEA
- TDRD3 (tudor domain containing 3): is active in, IBA | located in, IDA PMID:21172665; IDA PMID:23912945; IEA
- PSMA5: is active in, IDA PMID:34711951; IBA | located in, EXP PMID:12181345; HDA (part of sperm) PMID:21630459; NAS PMID:32134919; NAS PMID:33019542; 2 more
- INTS4: is active in, IDA PMID:29471365; IDA PMID:39032489; IDA PMID:39032490 | located in, IDA PMID:23904267; NAS PMID:32647223; IEA
- MIS18BP1: located in, EXP PMID:17199038; IEA
- STK17B: is active in, IBA | located in, IDA PMID:9786912; IEA
- MRTFB: is active in, IBA | located in, IC PMID:14565952; IEA
- DCUN1D2: is active in, IBA | located in, IMP PMID:19617556; IMP PMID:26906416; IEA
- NANOG: is active in, IBA | located in, IC PMID:16153702; IDA PMID:18932205; IEA
- H1-3: is active in, IBA | located in, EXP PMID:38530350; IEA
- TP53TG5: located in, HDA (part of sperm) PMID:21630459; IEA
- H2BC5: is active in, IBA | located in, IDA PMID:16319397; HDA (part of sperm) PMID:21630459; IEA
- NCOA2: is active in, IBA | located in, NAS PMID:26733313; EXP PMID:8670870; IEA
- CEBPZ: is active in, IBA | located in, IDA PMID:11306579; TAS PMID:2247079; IEA
- RERG: located in, IDA PMID:11533059
- MIR9-1HG: located in, TAS PMID:10995546; IEA
- OAS1: is active in, IDA (part of cellular response to interferon-beta) PMID:2434505 | located in, EXP PMID:3753689; IDA PMID:3753689; IEA
- TRIM15 (tripartite motif containing 15): is active in, IDA PMID:34871740 | located in, IEA
- USP38: is active in, IC PMID:34102342; IBA | located in, EXP PMID:31874856; IEA
- LEUTX: is active in, IBA | located in, EXP PMID:27578796; IEA
- HROB: located in, EXP PMID:31467087; IEA
- AIFM1: located in, EXP PMID:15775970; EXP PMID:17094969; IDA PMID:23217327; EXP PMID:33168626; 3 more
- SDCBP: located in, NAS PMID:11179419; IEA
- VCX: is active in, IBA | located in, IDA PMID:12862317
- RPS6KA3: located in, EXP PMID:17213202; IEA
- SET: is active in, IBA | located in, IDA PMID:11555662; HDA PMID:16791210; TAS PMID:18374643; IEA
- CHD1: is active in, IBA | located in, ISS; IEA | part of, IDA PMID:22046413
- S100A5: is active in, IBA | located in, IDA PMID:12118070
- ARPC1B: located in, EXP PMID:29925947; IEA
- PRKAB1: is active in, IBA | located in, IDA PMID:9693118; IEA
- CT45A3: located in, IDA PMID:31429579; IEA
- BAG5: is active in, IBA | located in, HDA (part of sperm) PMID:21630459; IDA (part of cerebral cortex neuron) PMID:24510904
- KNTC1: located in, NAS PMID:11146660; IEA
- TENT5C (terminal nucleotidyltransferase 5C): located in, IDA PMID:28931820; IEA
- CENPA: is active in, IBA | located in, EXP PMID:14667408; HDA (part of sperm) PMID:21630459; EXP PMID:25556658; IDA PMID:27499292; 3 more
- BLTP1: located in, NAS PMID:17190194
- ITGB3: located in, IDA PMID:22027834
- MMS19 (MMS19 cytosolic iron-sulfur assembly component): located in, TAS PMID:11071939; IDA PMID:20797633; IEA
- ATF5: is active in, IBA | located in, EXP PMID:15358120; NAS PMID:20102225; IDA PMID:22528486; NAS PMID:23661758; 1 more
- ZBTB42: is active in, IBA | located in, IDA PMID:21193930; IEA
- CUL1: is active in, IC PMID:15145941; IBA
- GATA5: is active in, IBA | located in, IDA PMID:9566909; IEA
- RTCB: is active in, IDA PMID:25378478; IBA | located in, NAS PMID:21311021; IDA PMID:24608264; IEA
- PLTP: located in, IDA PMID:19321130; IEA
- CELF5: is active in, IBA | located in, IEA; ISS PMID:11158314
- ECSIT: located in, IDA PMID:17344420; EXP PMID:25355951; IEA
- POGZ: is active in, IBA | located in, IDA PMID:26721387; IEA
- H1-1: is active in, IBA | located in, EXP PMID:15911621; IEA
- H2BC14: is active in, IBA | located in, IDA PMID:16319397; HDA (part of sperm) PMID:21630459; IEA
- MXD1: is active in, IBA | located in, NAS PMID:10593926; IDA PMID:10723141; IEA
- CDC6: is active in, IBA | located in, IDA PMID:21041660; IDA PMID:21383955; EXP PMID:26818844; TAS PMID:9566895; 1 more
- SF3B4: located in, IDA PMID:27720643; IDA PMID:28541300; IDA PMID:29360106; NAS PMID:30975767; 2 more
- ECPAS: is active in, IBA | located in, IDA PMID:15496406; IEA
- GTF2H3: located in, IDA PMID:27193682; EXP PMID:9852112; IEA
- RSF1: located in, IDA PMID:11788598; EXP PMID:11944984; IDA PMID:12972596; IEA
- RBPJ: is active in, IBA | located in, IDA PMID:21102556; IDA PMID:32601208; IDA PMID:9874765; IEA
- CEBPB: is active in, IBA | located in, TAS PMID:10821850; NAS PMID:20102225; IDA PMID:20829347; NAS PMID:20829347; 2 more
- PPARD: is active in, IDA PMID:35675826; IBA | located in, NAS PMID:11551955; IEA
- HNRNPK: is active in, IBA | located in, IDA PMID:33174841
- CHID1: located in, HDA (part of sperm) PMID:21630459
- MED4: located in, IDA PMID:10235267; IDA PMID:24882805; IEA
- RPL13: located in, HDA (part of sperm) PMID:21630459
- DMC1: located in, IDA (part of spermatocyte) PMID:22899867; IDA PMID:31429579; IEA; ISS
- HOXA10: is active in, IBA | located in, IDA PMID:15213244; IEA
- MLH3: located in, TAS PMID:10615123; IEA
- POU2F1: located in, IDA PMID:11891224; IDA PMID:9242494; IEA
- SKOR1: is active in, IBA | located in, NAS PMID:17292623; IEA
- WDR20: is active in, IBA | located in, IDA PMID:30466959; NAS PMID:30466959; IDA PMID:33844468; IEA
- NR0B1: is active in, IBA | located in, IDA PMID:10848616; IDA PMID:16709599; IDA PMID:17686645; IDA PMID:19651776; 2 more
- PER2: is active in, IBA | located in, IDA PMID:22274616; ISS; IEA
- PRR12: located in, EXP PMID:39742660; IEA
- GPC6: located in, HDA (part of sperm) PMID:21630459
- ITGB1BP1: located in, IDA PMID:12473654; IDA PMID:15703214; IEA
- NLRC5: is active in, IBA | located in, IDA PMID:20639463; IEA
- TGIF2: is active in, IBA | located in, TAS PMID:11006116; IEA
- TP73 (tumor protein p73): is active in, IBA | located in, IDA PMID:12730672; IDA PMID:19490146; EXP PMID:24314664; IEA
- INTS1: is active in, IDA PMID:29471365; IDA PMID:39032490 | located in, NAS PMID:32647223; IEA
- IQCN: located in, HDA (part of sperm) PMID:21630459
- THOC6: located in, IDA PMID:23621916; IEA
- GATA6: is active in, IBA | located in, IDA PMID:17785913; IDA PMID:19666519; IDA PMID:20206639; IDA (part of blood vessel endothelial cell) PMID:21127043; 5 more
- HIPK2: is active in, IBA | located in, IDA PMID:12220523; IDA PMID:14647468; IDA PMID:33591310; TAS PMID:9748262; 1 more
- MAPK3: is active in, IBA | located in, TAS PMID:19565474; IEA
- JMJD7: located in, IDA PMID:29915238; IEA
- VHL: located in, TAS PMID:7604013; EXP PMID:9751722; IEA
- AJUBA (ajuba LIM protein): is active in, IBA | located in, IDA PMID:18805794; IEA
- VPS25: located in, IDA PMID:16371348
- DYRK2: is active in, IBA | located in, IDA PMID:17349958; IEA
- CSNK2B: located in, IDA PMID:21282530; HDA (part of sperm) PMID:21630459; EXP PMID:31341047; IEA
- SF3B3 (splicing factor 3b subunit 3): is active in, IBA | located in, EXP PMID:10490618; EXP PMID:11564863; IDA PMID:27720643; IDA PMID:28541300; 5 more
- NR4A2: is active in, IBA | located in, TAS (part of neuron; part of substantia nigra; part of ventral tegmental area; part of neuron; part of raphe nuclei) PMID:16243425; IDA PMID:17184956; EXP PMID:23283970; IDA (part of dopaminergic neuron) PMID:24399192; 1 more
- SPSB3: is active in, IDA PMID:38418882 | located in, IEA
- FNDC8: located in, HDA (part of sperm) PMID:21630459
- SHFL: located in, IDA PMID:26735137; IEA
- COPS4: located in, HDA (part of sperm) PMID:21630459; IDA PMID:24421388; EXP PMID:9535219; IEA
- NACA: located in, EXP PMID:12689679; EXP PMID:15299025; EXP PMID:20214399; NAS PMID:21071677; 1 more
- CEP290: located in, IDA PMID:16682973; ISS; IEA
- TUBB: located in, HDA (part of sperm) PMID:21630459; IEA
- CENPT: located in, NAS PMID:36085283; IEA
- PSMD9: is active in, IBA | located in, ISS PMID:10567574
- KARS1 (lysyl-tRNA synthetase 1): located in, EXP PMID:15220430; IDA PMID:23159739; IEA
- ORC1: located in, NAS PMID:32808929; TAS PMID:7502077; IEA
- H2AZ1: is active in, IBA | located in, IDA PMID:11331621; IDA PMID:16319397; IDA PMID:16457589; HDA (part of sperm) PMID:21630459; 2 more
- KDM2B: is active in, IBA | located in, NAS PMID:10799292; IDA PMID:26237645; IEA
- CPEB2: is active in, IBA | located in, IDA PMID:20639532
- SPRYD4: located in, IDA PMID:17852359
- OTUD7B: is active in, IBA | located in, IDA PMID:11463333; EXP PMID:21888622; IEA
- KATNB1: located in, HDA (part of sperm) PMID:21630459
- INTS10: is active in, IDA PMID:39032490 | located in, EXP PMID:16239144; IDA PMID:23904267; NAS PMID:32647223; IEA
- FOXO3: is active in, IBA | located in, IDA PMID:10102273; IDA PMID:15084260; IDA PMID:16751106; EXP PMID:17711846; 10 more
- MORN3: located in, HDA (part of sperm) PMID:21630459
- FTMT: located in, HDA (part of sperm) PMID:21630459
- YTHDF2: located in, IDA PMID:26458103; IEA
- SIRT1: is active in, IBA | located in, IDA PMID:11672523; EXP PMID:15469825; EXP PMID:16079181; IDA PMID:19934257; 4 more
- TRIP12: located in, HDA (part of sperm) PMID:21630459
- BRIP1: is active in, IBA | located in, NAS PMID:11301010; IDA PMID:14504288; EXP PMID:17596542; NAS PMID:22369660; 2 more
- LRPPRC: is active in, IBA | located in, IDA PMID:12762840; IDA PMID:12832482; EXP PMID:19262567; IEA
- WIZ: is active in, IBA | located in, IDA PMID:16702210; IEA
- DEK: is active in, IBA | located in, IDA PMID:21653549; TAS PMID:9050861; IEA
- LINC02914: located in, EXP PMID:28891297; IEA
- EXOSC10: located in, IDA PMID:17545563; IDA PMID:20531386; IEA
- FOXN1: is active in, IBA | located in, TAS PMID:10767081; IEA
- SMAD7: located in, IDA PMID:11278251; IDA PMID:12151385; EXP PMID:14657019; EXP PMID:16601693; 3 more
- KHDC4: located in, IDA PMID:19641227; IDA PMID:23144703; IEA
- ZNF85: is active in, IBA | located in, IDA PMID:9839802; IEA
- RFPL3: located in, EXP PMID:25107902; IEA
- PHF1: is active in, IBA | located in, IDA PMID:23273982; NAS PMID:35800061; IEA
- RFX3: is active in, IBA | located in, IC PMID:12411430; IDA PMID:31429579; TAS PMID:8289803; IEA
- SERF1A: located in, IMP PMID:31034892; IEA
- EYA3: is active in, IBA | located in, IDA PMID:19234442; IEA

GO term: nucleus
A membrane-bounded organelle of eukaryotic cells in which chromosomes are housed and replicated. In most cells, the nucleus contains all of the cell's chromosomes except the organellar chromosomes, and is the site of RNA synthesis and processing. In some species, or in specialized cell types, RNA metabolism or DNA replication may be absent.
Identifier: GO:0005634
Synonyms: cell nucleus
Parent terms: is a intracellular membrane-bounded organelle
Child terms with annotated genes: nuclear envelope (464); nuclear microtubule (1); nuclear lumen (4327); nuclear inclusion body (12); germ cell nucleus (33); megasporocyte nucleus (2); pronucleus (16); nuclear protein-containing complex (1490)
